# Progenitor cell, Mammary gland

Organism: Mus musculus
Source: CellMarker 2.0
Tissue: Mammary gland
Condition: normal

Marker genes (9):
- Cd24a (CD24a antigen): experiment (PMID 21109936)
- CK14: experiment (PMID 23000969, 26432258)
- CK17: experiment (PMID 23000969)
- CK19: experiment (PMID 21109936)
- Krt5 (keratin 5): reported as CK5; experiment (PMID 23000969)
- Ly6a (lymphocyte antigen 6 family member A): reported as Sca-1; experiment (PMID 21109936)
- Kit (Kit proto-oncogene receptor tyrosine kinase): experiment (PMID 21765473)
- Trp63 (transformation related protein 63): reported as P63; experiment (PMID 23000969)
- Itga6 (integrin alpha 6): experiment (PMID 21109936)

Papers: Preponderance of cells with stem cell characteristics in metastasising mouse mammary tumours induced by deregulated EphB4 and ephrin-B2 expression. International journal of oncology 2010 (PMID 21109936) | c-Kit is required for growth and survival of the cells of origin of Brca1-mutation-associated breast cancer. Oncogene 2011 (PMID 21765473) | Intraepithelial paracrine Hedgehog signaling induces the expansion of ciliated cells that express diverse progenitor cell markers in the basal epithelium of the mouse mammary gland. Developmental biology 2012 (PMID 23000969) | Integrin beta4 regulation of PTHrP underlies its contribution to mammary gland development. Developmental biology 2015 (PMID 26432258)
